negative regulation of constitutive secretory pathway (GO:1903434)
Homo sapiens, miEAA, GO Annotations indirect mature

microRNAs (51):
- hsa-miR-548t-3p
- hsa-miR-6500-3p
- hsa-miR-548ar-3p
- hsa-miR-3689a-3p
- hsa-miR-3689c
- hsa-miR-4770
- hsa-miR-101-3p
- hsa-miR-490-3p
- hsa-miR-548z
- hsa-miR-6786-3p
- hsa-miR-5583-5p
- hsa-miR-548a-3p
- hsa-miR-6883-5p
- hsa-miR-548bb-3p
- hsa-miR-3689b-3p
- hsa-miR-7851-3p
- hsa-miR-7106-5p
- hsa-miR-3192-5p
- hsa-miR-548aa
- hsa-miR-548ac
- hsa-miR-3614-5p
- hsa-miR-143-3p
- hsa-miR-6799-5p
- hsa-miR-548h-3p
- hsa-miR-6088
- hsa-miR-3129-3p
- hsa-miR-548az-3p
- hsa-miR-6086
- hsa-miR-6516-5p
- hsa-miR-548e-3p
- hsa-miR-25-5p
- hsa-miR-548ap-3p
- hsa-miR-100-5p
- hsa-miR-6780a-5p
- hsa-miR-6504-3p
- hsa-miR-30b-3p
- hsa-miR-548f-3p
- hsa-miR-149-3p
- hsa-miR-4728-5p
- hsa-miR-377-5p
- hsa-miR-658
- hsa-miR-4537
- hsa-miR-633
- hsa-miR-1273h-5p
- hsa-miR-5582-3p
- hsa-miR-6785-5p
- hsa-miR-455-3p
- hsa-miR-548d-3p
- hsa-miR-6779-5p
- hsa-miR-4252
- hsa-miR-582-5p
